Shigella flexneri 2a: curated Gene Ontology annotations
Source: UniProt-GOA
Evidence codes: IPI physical interaction

identical protein binding (molecular function, GO:0042802)
- sfh (DNA-binding protein): enables, IPI with UniProtKB:Q8GKU0 PMID:12787365
